Organism: Homo sapiens
Source: Rat Genome Database disease ontology annotations
Further genes annotated only to more specific terms: 7022
Evidence codes: EXP inferred from experiment; IAGP association of genotype and phenotype; ISO sequence orthology

Genes annotated directly (11):
- STAT3 (signal transducer and activator of transcription 3): IAGP from ClinVar PMID:24797340
- EIF2AK4 (eukaryotic translation initiation factor 2 alpha kinase 4): EXP from CTD PMID:21239484
- TRPM7 (transient receptor potential cation channel subfamily M member 7): EXP from CTD PMID:30770447
- MVK (mevalonate kinase): IAGP from ClinVar PMID:10369261
- ARG1 (arginase 1): EXP from CTD PMID:21239484
- CNR2 (cannabinoid receptor 2): EXP from CTD PMID:16924491
- POMC (proopiomelanocortin): EXP from CTD PMID:6107850
- SFTPB (surfactant protein B): ISO PMID:19201882
- SFTPD (surfactant protein D): ISO PMID:19201882
- PRKCB (protein kinase C beta): ISO PMID:12118249
- KRT6A (keratin 6A): IAGP from ClinVar PMID:25741868

Disease: immune system disease
A disease of anatomical entity that is located in the immune system.
Identifier: DOID:2914
Synonyms: diseases of immune system; Immune Disease; Immune Diseases; Immune Disorder; Immune Disorders; Immune System Diseases
Parent terms: is a disease of anatomical entity; is a Immune & Inflammatory Diseases
Child terms with annotated genes: hypersensitivity reaction disease (104); immune system cancer (5434); ICHAD syndrome (1); immunodysregulation with variable immunodeficiency and autoimmunity (1); graft-versus-host disease (53); hemolytic disease of the fetus (81); allergic disease (983); membranoproliferative glomerulonephritis (38); autoimmune disease (1601); primary immunodeficiency disease (2865); lymphatic system disease (5724); IMAGEI Syndrome (1); Growth Hormone Insensitivity with Immune Dysregulation (2); Immunoskeletal Dysplasia with Neurodevelopmental Abnormalities (1); Pseudo-TORCH Syndrome 2 (1); Transfusion Reaction (1); Transplant Rejection (131); Thrombocytopenic Purpura (52); Pseudo-TORCH Syndrome 3 (1); Immunoproliferative Disorders (1913); INFLAMMATORY BOWEL DISEASE, IMMUNODEFICIENCY, AND ENCEPHALOPATHY (1)
